Cell type: Descending Thin Limb Cell, kidney
Species: Homo sapiens
Database: Human Reference Atlas ASCT+B tables
Located in: descending thin limb of loop of Henle
Organ: kidney
References: PMID:31249312, PMCID:PMC6597610; https://doi.org/10.1038/s41467-019-10861-2; https://doi.org/10.1172/jci.insight.133267; https://doi.org/10.1681/ASN.2020010071

Gene markers (6):
CDH1 CRYAB SATB2 SLC44A5 SPP1 VCAM1

Protein markers (3):
- CDH1 (cadherin 1)
- VIM (vimentin)
- OSTP
